Set: cellular response to salt (GO:1902075)
Species: Caenorhabditis elegans
Database: WormEnrichr library GO Biological Process AutoRIF
Set type: genes linked to the term through PubMed papers that mention both

Genes (44):
abts-1 acr-16 age-1 avr-15 bli-4 chn-1 daf-2 daf-7 egl-19 egl-2 egl-3 exp-1 F46C5.9 fer-1 glr-1 glr-2 grk-2 hal-3 hsf-1 ins-1 ins-6 kcc-2 klp-15 lgc-55 lig-4
lin-26 mod-1 nkcc-1 nmr-1 nmr-2 pha-4 pitp-1 snf-10 tam-1 tax-2 tax-4 tiar-2 ubc-18 ubc-20 ubc-22 unc-29 unc-38 unc-49 ykt-6
